FENTANYL CITRATE
Homo sapiens, DGIdb

Targets (27):
- AR (androgen receptor): DTC
- ARRB2 (arrestin beta 2): PharmGKB
- ASTN2 (astrotactin 2): PharmGKB
- CALCA (calcitonin related polypeptide alpha): PharmGKB
- CXCL8 (C-X-C motif chemokine ligand 8): NCI
- CYP1A2 (cytochrome P450 family 1 subfamily A member 2): PharmGKB
- CYP2B6 (cytochrome P450 family 2 subfamily B member 6): PharmGKB
- CYP2C19 (cytochrome P450 family 2 subfamily C member 19): PharmGKB
- CYP2C9 (cytochrome P450 family 2 subfamily C member 9): PharmGKB
- CYP2D6 (cytochrome P450 family 2 subfamily D member 6 (gene/pseudogene)): PharmGKB
- CYP3A4 (cytochrome P450 family 3 subfamily A member 4): NCI
- FCGR3A (Fc gamma receptor IIIa): NCI
- FCGR3B (Fc gamma receptor IIIb): NCI
- IL6 (interleukin 6): NCI
- ITGAM (integrin subunit alpha M): NCI
- KCNJ6 (potassium inwardly rectifying channel subfamily J member 6): PharmGKB
- LAMB3 (laminin subunit beta 3): PharmGKB
- MPO (myeloperoxidase): NCI
- MYD88 (MYD88 innate immune signal transduction adaptor): PharmGKB
- OPN4 (opsin 4): TTD
- OPRD1 (opioid receptor delta 1): agonist; GuideToPharmacology, PharmGKB, TEND, TdgClinicalTrial
- OPRK1 (opioid receptor kappa 1): agonist; GuideToPharmacology
- OPRM1 (opioid receptor mu 1): agonist; ChEMBL, GuideToPharmacology, TEND, TdgClinicalTrial
- PGAP6 (post-GPI attachment to proteins 6): PharmGKB
- RHBDF2 (rhomboid 5 homolog 2): PharmGKB
- SLC9A9 (solute carrier family 9 member A9): PharmGKB
- XDH (xanthine dehydrogenase): NCI
